Set: Arthritis, Reactive
Species: Homo sapiens
Database: Enrichr library DisGeNET
Set type: genes associated with a disease
Resource: https://www.disgenet.org

Genes (37):
ATP12A, BW62, CALM1, CALM2, CALM3, CCL21, CCR5, CFH, CYP1A1, FHL1, FN1, GLI2, HLA-B, HLA-C, HLA-DRB1, HPLH1, HSPA14, HSPD1, IFNG, IL10, IL17A, IL4, MARCO, MARK1, NCR2,
PCBD2, PTGS2, RBM45, RPL23, SLC11A1, SOD2, TLR2, TLR4, TNF, TP53, TRB, TRBV20OR9-2
